Organism: Mus musculus
Source: MSigDB 2026.2.Mm, GO molecular function

Members (45):
Ppp5c, Tap1, Tap2, Mat1a, Nme3, Myo18a, Prkag1, Mief1, Gclc, Cyb5r3, Nme1, Myo9b, Glud1, Myh9, Msh6, Ruvbl2, Atp5f1b, Abcg1, Pgk2, Prps1, Ruvbl1, H1f4, Abcc8, Prps1l3, Coq8a,
Nod2, Abcd1, Pkm, Ern1, Pgk1, Chordc1, Atp5f1a, Gck, Apaf1, P2ry1, Msh2, Lonp1, Nlrp3, Myo7a, Prps2, Prkag2, Myh10, Vcp, Atp1a1, Myo3a

Gene list: GOMF_ADP_BINDING
ADP binding
Exact source: GO:0043531
